Organism: Drosophila melanogaster
Source: FlyBase phenotype annotations (phenotypic class, or the anatomical structure affected)

Genes whose perturbation gives this phenotype (3):
- oc (ocelliless): oc<9> PMID:1997208
- sim (single-minded): sim<2> PMID:1997208
- sli (slit): sli<2> PMID:1997208

Phenotype: larval ventral VUM motor neuron of abdominal 4 neuromere
Larval ventral VUM motor neuron with its soma in the abdominal 4 neuromere. It forms type II synapses to a muscle cell of abdominal 4 ventral oblique muscle 4 and a muscle cell of abdominal 4 ventral oblique muscle 6 and a muscle cell of abdominal 4 ventral longitudinal muscle 1 and a muscle cell of abdominal 4 ventral oblique muscle 5 and a muscle cell of abdominal 4 ventral longitudinal muscle 2 and a muscle cell of abdominal 4 ventral oblique muscle 1 and a muscle cell of abdominal 4 ventral oblique muscle 2.
Identifier: FBbt:00002251
Synonyms: A4 MNSNb/d-II; A4 ventral VUM MN; abdominal 4 MNSNb/d-II; abdominal 4 ventral VUM MN; abdominal 4 ventral VUM motor neuron; abdominal 4 VUM2 neuron
Parent terms: is a larval abdominal 4 neuron; is a larval A1-7-innervating ventral VUM motor neuron
